# PD226498

Organism: Homo sapiens
Source: Probes & Drugs

Targets (4):
- THRB (thyroid hormone receptor beta): biochemical pActivity 7.15
- TGR: biochemical pActivity 5.0
- MAPT (microtubule associated protein tau): biochemical pActivity 5.0
- GAA (alpha glucosidase): biochemical pActivity 4.95
